GO term: beta,beta-carotene-9',10'-cleaving oxygenase activity
Species: Rattus norvegicus
Database: Gene Ontology annotations
Description: Catalysis of the reaction: beta-carotene + O2 = 10'-apo-beta-carotenal + beta-ionone.
Identifier: GO:0102076
Parent terms: is a oxidoreductase activity, acting on single donors with incorporation of molecular oxygen, incorporation of two atoms of oxygen
Aspect: molecular function
Evidence codes: IEA electronic annotation; ISO sequence orthology

Genes annotated directly (1):
- Bco2 (beta-carotene oxygenase 2): enables, IEA; ISO
